GO term: ethanolamine ammonia-lyase complex
Species: Pseudomonas aeruginosa PAO1
Database: Gene Ontology annotations
Description: An enzyme complex that catalyzes the breakdown of ethanolamine to form acetaldehyde and ammonia.
Identifier: GO:0009350
Parent terms: is a intracellular protein-containing complex; is a catalytic complex
Aspect: cellular component
Evidence codes: IBA biological aspect of ancestor; IEA electronic annotation

Genes annotated directly (2):
- eutB (ethanolamine ammonia-lyase large subunit): part of, IBA; IEA
- PA4025 (ethanolamine ammonia-lyase small subunit): part of, IBA; IEA
